abnormal N-linked glycoprotein glycan structure
Schizosaccharomyces pombe, PomBase single-locus phenotype annotations

A phenotype in which the structure of an N-linked glycan moiety of a nascent or mature glycoprotein differs from wild type.

Identifier: FYPO:0006277
Parent terms: is a abnormal glycoprotein glycan structure

Genes whose perturbation gives this phenotype (2):
- anp1 (mannan polymerase I complex subunit Anp1): anp1delta (deletion, cell growth assay) PMID:32650974
- mnn9 (mannan polymerase complex subunit Mnn9): mnn9delta (deletion, cell growth assay) PMID:32650974
